Gene set: AURKB
Species: Homo sapiens
Database: Harmonizome dataset PhosphoSitePlus Substrates of Kinases
Description: aurora kinase B. This gene encodes a member of the aurora kinase subfamily of serine/threonine kinases. The genes encoding the other two members of this subfamily are located on chromosomes 19 and 20. These kinases participate in the regulation of segregation of chromosomes during mitosis and meiosis through association with microtubules. A pseudogene of this gene is located on chromosome 8. Multiple transcript variants encoding different isoforms have been found for this gene. [provided by RefSeq, Jan 2013] (NCBI Entrez Gene Database, 9212)
Link: http://www.ncbi.nlm.nih.gov/gene/9212
Set type: kinase
Association: substrate-kinase associations from low-throughput or high-throughput phosphoproteomics data
Measurement: association by data aggregation

Genes (77):
PARD3 SUPT16H DDX52 RPL21 CKAP2 WWC1 BIRC5 SSU72 SEPTIN1 RBM3 KRT8 HDAC5 TP53 NELFE RBMX H3-3B PRKDC MAPRE3 AURKB ARHGAP21 LMO7 CCDC86 YY1 MKI67 MISP
HMGN2 RPL8 RACGAP1 KIF4A H3-3A NDC80 RB1 SHCBP1 COBLL1 NINL NUSAP1 CDCA2 ATM RIF1 H2BC3 SSH3 RASSF1 DES AHNAK NAGK MYBBP1A HMGN5 DDX3X UTP3 ATXN10
MPHOSPH10 DIAPH2 CDCA5 KNL1 RBM14 CDCA8 HSP90AB1 DDA1 RPS10 CBX5 GFAP PLEC KIF2C SH2D4A H3C1 NSUN2 KIF23 VIM INCENP MYL12B DEK CAVIN1 NUMA1 DSN1 CENPA
PPHLN1 CHMP4C
